GO term: homogentisate 1,2-dioxygenase activity
Species: Mus musculus
Database: Gene Ontology annotations
Description: Catalysis of the reaction: homogentisate + O2 = 4-maleylacetoacetate + H+.
Identifier: GO:0004411
Parent terms: is a oxidoreductase activity, acting on single donors with incorporation of molecular oxygen, incorporation of two atoms of oxygen
Aspect: molecular function
Evidence codes: IBA biological aspect of ancestor; IDA direct assay; IEA electronic annotation; ISO sequence orthology

Genes annotated directly (1):
- Hgd (homogentisate 1, 2-dioxygenase): enables, IDA PMID:7705358; IEA; IBA; ISO
